negative regulation of phosphatase activity
Homo sapiens, Harmonizome dataset GO Biological Process Annotations 2023

Any process that decreases the rate or frequency of phosphatase activity. Phosphatases catalyze the hydrolysis of phosphoric monoesters, releasing inorganic phosphate. (Gene Ontology, GO_0010923)

Link: http://amigo.geneontology.org/amigo/term/GO_0010923
Set type: biological process
Association: gene-biological process associations from curated gene annotations
Measurement: association by literature curation

Genes (17):
- STYXL1 (serine/threonine/tyrosine interacting like 1)
- CRY2 (cryptochrome circadian regulator 2)
- PPP1R15A (protein phosphatase 1 regulatory subunit 15A)
- PPP4R4 (protein phosphatase 4 regulatory subunit 4)
- SEMA4D (semaphorin 4D)
- FKBP1B (FKBP prolyl isomerase 1B)
- BOD1 (biorientation of chromosomes in cell division 1)
- MASTL (microtubule associated serine/threonine kinase like)
- GSK3B (glycogen synthase kinase 3 beta)
- CHP1 (calcineurin like EF-hand protein 1)
- PTPA (protein phosphatase 2 phosphatase activator)
- PPP1R11 (protein phosphatase 1 regulatory inhibitor subunit 11)
- PPP1R1B (protein phosphatase 1 regulatory inhibitor subunit 1B)
- FKBP1A (FKBP prolyl isomerase 1A)
- TGFB2 (transforming growth factor beta 2)
- TIPRL (TOR signaling pathway regulator)
- URI1 (URI1 prefoldin like chaperone)
